Transcription factor: ZNF615 (zinc finger protein 615)
Species: Homo sapiens
Database: ChEA3 tissue library, endocrine glands
Content: genes co-expressed with the factor in samples of this tissue

Co-expressed genes (300):
ZGRF1, BAIAP2L1, NFKBID, ETF1P2, MED17, GCNT2, FRRS1, GNL2, SAMTOR, ZNF791, TOPORS, WDR47, RHPN2, RP11-644F5.10, PLPBP, FSD1L, DBF4, NPAT, PIAS4, REV3L, RPL3P6, RIOK3, CDK19, ZNF100, L2HGDH,
CDH9, ZKSCAN5, TLCD2, JOSD1, RHEB, PEX13, RCOR1, FOXN2, PLEKHH2, YME1L1, ZBTB11, SS18L1, ARHGAP5, FGF5, RO60, XRCC2, IFRD1, ZNF669, TOP3A, KCNV1, RPL7P47, ZNF670-ZNF695, FRAT2, GPN2, AC107983.4,
APC, CES3, ERI1, MED9, RAD51D, PGM2L1, NUP155, AC004980.7, ZNF317, MAGEC2, TUSC3, GLIPR1L2, TPK1, MROH7-TTC4, ZNF844, RPP30, NCR3LG1, MDS2, ZNF887P, RRAGD, SOCS4, FBXO33, KRR1, RP11-1070B7.2, MAGEA12,
KLHDC10, MAGEA2, EFCAB3, INHBE, HAT1, GPNMB, CSAG1, RAB8B, TP53INP2, NUP42, ZNF264, PAGE2, CXADR, EGFL6, FYB2, ZNF441, RASA2, MAGEA2B, RP11-1070B7.3, KB-1980E6.2, NCF1, CWC25, PPM1D, SEH1L, ZNF433,
RP11-272L13.4, SGCE, BAZ1B, ZNF680P1, SLC19A2, MTND4P32, MAGEA3, GNL3L, ZNF233, HIF1A, COX7B2, HSD11B1L, RP11-30H9.1, AHR, CHD1, ADAM20, TET1P1, TAF3, AC063976.7, C6orf141, MTND5P26, THAP12P3, AC073091.2, RAPGEF6, RP4-814D15.1,
AMD1, AC004980.10, ZNF197, STK4, CBL, RALGAPA1P1, ZNF714, SNX29P2, SUCLA2P2, ZFX, GINS3, CTD-2561J22.2, TCERG1, RP11-613M10.8, CFAP20DC, C8orf34, KLHL15, ZNF543, PTGS2, PHTF2, MAGEA1, ZNF841, MKRN1, MKLN1, HDGFL1,
RP11-959I15.1, BLTP3B, CTD-2540L5.9, ALOX15, MCM7, VCX3A, SPG21, C5AR2, FBLN7, ZNF8-ERVK3-1, AC002075.3, VWA2, GNA13, ZNF586, DCAF16, LDHAL6A, HRK, NFKBIB, LAMP2, HES4, SLC6A4, GCNT1P2, RC3H1, RPS27P29, AKAP9,
GNAI3, ZNF473, CRCP, YWHAG, ANKRD29, CHST9, KRT18P54, ZNF180, MAS1, PPM1AP1, CTD-2006C1.10, CCL16, ZNF805, NUFIP2, RP4-701O16.5, RAB9BP1, CTD-2179L22.1, FOXI3, MEX3B, GPR3, INSYN2A, MTSS2, DYRK3, RP11-330M2.4, ZNF35,
SMIM11, RPL10AP1, GAPDHP62, RP11-797H7.1, RP3-406C18.2, ACER3, MYH13, HBP1, ITK, KLHL11, RPS6KA3, MYCBP, RBM24, ZNF878, CDC34, FLJ42102, TPST1, HUNK, NEU1, RP11-753G20.2, ZNF611, ZNF530, MTCO2P2, SPATA2L, RRM1,
TMC7, ARF1P2, ZNF646, LDLRAD3, AC000078.5, CACTIN, RP5-864K19.6, RAD17P2, LEMD3, AP000936.1, MAGEA9B, SPATA31C1, NCBP3, RBM15, CRYZP1, GNG12, ZFPM2, CTBP2P8, RBL1, SGPP1, FERMT2, SLC47A2, LBP, PHACTR3, FAM111B,
ARRDC3, ZNF800, TLCD4, TIPARP, KRTAP9-6, TMPRSS7, CBFA2T2, CYP51A1P1, CFHR3, MARK2P8, KRTAP19-1, EIF5A2, ZNF625-ZNF20, RP11-235P11.1, YES1, ZNF649, ZNF443, FER1L6, CTB-152G17.5, CTC-429C10.7, AC092933.4, TNFAIP6, SIAH1, KLHL26, USP36,
GARRE1, RPL7AP65, RP3-407E4.4, OGN, PAXBP1, TRPC4, ISL2, SLC30A3, SARM1, SRPK2, DAOA, FAM47B, OTOGL, MTHFD2P2, WNT16, ZNF136, HMGB1P14, COX4I1P2, HIVEP1, MTPN, ABCB7, RP11-225N10.3, H3P36, ADGRF2P, ZNF398
